# CCNA2

Organism: Homo sapiens
Source: Enrichr library huMAP
Set type: proteins that physically interact with the named protein or belong to its complex
Resource: http://proteincomplexes.org/

Genes (12):
CDK2, CDKN1C, CDK3, CDKN1B, SKP2, CCNE2, CCNB1, CCNE1, CDK1, CKS1B, CDT1, GMNN
